endosome transport via multivesicular body sorting pathway
Xenopus tropicalis, Gene Ontology annotations

The directed movement of substances from endosomes to lysosomes or vacuoles by a pathway in which molecules are sorted into multivesicular bodies, which then fuse with the target compartment.

Identifier: GO:0032509
Synonyms: endosome transport via MVB sorting pathway
Parent terms: is a endosomal transport; is a multivesicular body sorting pathway
Child terms with annotated genes: endosome to lysosome transport via multivesicular body sorting pathway (2); late endosome to vacuole transport via multivesicular body sorting pathway (14)
Aspect: biological process
Evidence codes: IBA biological aspect of ancestor; IEA electronic annotation

Genes annotated directly (2):
- vps36 (vacuolar protein sorting 36 homolog): acts upstream of or within, IEA
- vps28 (vacuolar protein sorting 28 homolog): acts upstream of or within, IEA

Genes annotated directly: involved in, IBA (7):
- vps4b (vacuolar protein sorting 4 homolog B)
- chmp2a (charged multivesicular body protein 2A)
- chmp1b (charged multivesicular body protein 1B)
- vps4a (vacuolar protein sorting 4 homolog A)
- chmp1a (charged multivesicular body protein 1A)
- chmp3 (charged multivesicular body protein 3)
- chmp2b (charged multivesicular body protein 2B)

Further genes annotated to more specific terms (14):
tmem50a, chmp6, chmp4c, leprot, vta1, vps25, snf8, tmem50b, mvb12a, chmp5, ptpn23, chmp4b, stam, vcp
